# Hereditary thrombophilia due to congenital antithrombin deficiency

Organism: Homo sapiens
Source: Orphanet rare diseases and associated genes

Hereditary thrombophilia due to congenital antithrombin deficiency is a rare, genetic, hematological disease characterized by decreased levels of antithrombin activity in plasma resulting in impaired inactivation of thrombin and factor Xa. Patients have an increased risk for venous thromboembolism, usually in the deep veins of the arms, legs and pulmonary system and, on occasion, in other venous territories (e.g. cerebral veins or sinus, mesenteric, portal, hepatic, renal and/or retinal veins).

Associated genes (1):
- SERPINC1 (serpin family C member 1): disease-causing germline mutation(s), PMID:24684277

Identifier: ORPHA:82
Parent terms: is a Rare hereditary thrombophilia; is a Serpinopathy with loss of serpin function
